Organism: Homo sapiens
Source: Probes & Drugs

Targets (8):
- THROMBIN: biochemical pActivity 6.26
- SLC6A3 (solute carrier family 6 member 3): biochemical pActivity 4.77
- AGTR1 (angiotensin II receptor type 1): biochemical pActivity 5.11
- ADORA3 (adenosine A3 receptor): biochemical pActivity 4.96
- F2 (coagulation factor II, thrombin): inhibitor; biochemical pActivity 8.46; drug target
- SCN5A (sodium voltage-gated channel alpha subunit 5): cellular pActivity 5.52
- SLC6A2 (solute carrier family 6 member 2): biochemical pActivity 5.2
- NR1I2 (nuclear receptor subfamily 1 group I member 2): biochemical pActivity 5.43

Compound: DABIGATRAN ETEXILATE
